positive regulation of eosinophil differentiation
Mus musculus, Gene Ontology annotations

Any process that activates or increases the frequency, rate or extent of eosinophil differentiation.

Identifier: GO:0045645
Synonyms: up regulation of eosinophil differentiation; up-regulation of eosinophil differentiation; upregulation of eosinophil differentiation
Parent terms: is a positive regulation of granulocyte differentiation; is a regulation of eosinophil differentiation
Regulates: positively regulates eosinophil differentiation
Aspect: biological process
Evidence codes: IEA electronic annotation; IMP mutant phenotype; ISO sequence orthology

Genes annotated directly (2):
- Il5 (interleukin 5): involved in, ISO; IEA
- Trib1 (tribbles pseudokinase 1): involved in, IMP PMID:23515163
